microRNA: hsa-let-7f-5p (part 4 of 4)
Species: Homo sapiens
Database: DIANA-TarBase v9

Targets supported by HITS-CLIP, PAR-CLIP, qCLASH, continued:
UTP20, UTP6, UTRN, UTY, VAC14, VAPA, VAPB, VAT1, VEZF1, VEZT, VMA21, VPS25, VPS26A, VPS26B, VPS33A, VPS35, VPS39, VTA1, WASL, WBP11, WBP2, WBP4, WDFY1, WDR11, WDR26,
WDR45B, WDR46, WDR48, WDR55, WDR6, WDR62, WDR77, WEE1, WIPI1, WIPI2, WNK1, WWC1, WWC3, XPO4, XPO5, XPO6, XPR1, XRN1, YAP1, YIF1B, YIPF3, YKT6, YLPM1, YTHDC1, YTHDF1,
YWHAE, YWHAG, ZBED6, ZBTB24, ZBTB37, ZC3H4, ZCCHC14, ZCCHC8, ZDHHC12, ZFAND3, ZFC3H1, ZFP91, ZFR, ZNF107, ZNF200, ZNF236, ZNF264, ZNF275, ZNF281, ZNF341, ZNF414, ZNF503, ZNF587, ZNF622, ZNF700,
ZNF763, ZNF805, ZNF827, ZNRF1, ZSCAN25, ZSWIM4, ZSWIM6, ZZEF1

Targets supported by HITS-CLIP, qCLASH (428):
GDE1, CCNYL1, PKD2, ITGA6, TMED7, CWF19L1, CCDC88A, SMIM10L3, AFG3L2, PRODH, EML4, SAV1, HNRNPUL2-BSCL2, NOMO1, PGAM1, PTDSS1, ARL1, SIKE1, EXT1, CBX4, NCBP1, SMARCD2, PLXNB1, ANKRD42, DLST,
TOM1L1, PPM1E, ABCD3, RNF115, ENSG00000285446, AK5, KHDC4, ARHGEF38, MCU, SYT7, HSPA4L, PTPRG, SMIM10L1, CAPN7, MATCAP2, DHX40, ENSG00000255872, KLF7, NAA25, GALNT7, MCTP1, ATP11C, PKN1, GORAB, COBLL1,
SGK1, LIN7C, UBE2V2, FAM120C, CLPX, XRN2, IRAK2, SLC2A13, ORAI3, RAB1A, RPS24, ALOXE3, ARL2BP, ENSG00000284431, DEPDC1B, COPG1, RPS6KB1, LIPG, DYNC1LI2, PLEKHA7, KIAA1549, MMP16, DTX3L, ENSG00000276087, C2CD2,
ARHGAP42, TUBB4B, FUBP1, TRPM2, ENSG00000261147, SLC25A36, DCAF10, ATAD5, PRXL2C, SLC25A37, ENSG00000288710, SCAF4, MRPS27, GAD1, UGGT1, ANP32B, MAML3, MMS19, MAGOHB, GIT2, CDC123, VPS4B, GOLM2, COX5A, MIF,
PYGO1, TPT1, VHL, ATP11B, ZNF282, VIM, IDS, SEC62, SLC25A46, NOB1, PRKCA, FAM91A1, EIF3L, UBE2H, TIMM17B, BMAL2, ALG9, NUDT15, COA7, SEPTIN11, IL22RA1, ANKRD28, OGFR, DUSP6, FUT4,
LONRF1, HDAC1, ZUP1, DDA1, ANAPC1, NSUN2, PSMC5, PRSS22, INSIG1, COPB2, COG3, IGFBP3, MATN3, CARM1, PHLDA1, PCCA, DNAJC21, FOSL2, POLR1F, PPFIA1, PPIF, FCHO2, RAB3GAP2, NOTCH2NLC, COPS4,
NPLOC4, HLA-A, DNM3, MON2, STK36, WSB1, STARD13, FGD1, GFRA1, PYGB, LRP8, ATM, CEP76, RBM39, ABCC4, ANKHD1, JPH1, ACTRT3, UBR1, SH3D19, NOLC1, NMT2, HELB, CCDC50, ZNF746,
TCP1, NT5DC1, GRINA, CNEP1R1, VPS36, LYPLA1, ENSG00000259529, ROCK2, DLX1, SLC1A1, ALDH2, MTMR9, ARL3, ATRX, ESYT2, ROR1, BRIP1, TMEM59, FSCN1, KCNJ3, GMPPB, TMEM208, MCM8, CDCA8, PIK3R3,
DOCK1, TUG1, PPP2R5A, ZNF430, ING4, MAP4K4, TAF4, ZNF608, PPA2, PPME1, ASF1B, SHROOM2, RBM41, CACNA2D1, SLC35D1, SBF2, BCAR1, TIMM29, MRPS11, PARP12, MIGA1, RFK, NAA16, DHX29, NETO2,
DCAF6, SPTY2D1, APOBEC3C, ENSG00000260342, LCMT1, PMPCB, ENOPH1, SDHA, INPP5F, KCNK6, FUCA2, SEPTIN10, SRSF4, MT1E, PKP2, NOP58, CIP2A, CLMP, SENP3-EIF4A1, UFM1, UBASH3B, GPC6, NARF, ENSG00000283321, COXFA4,
ZDHHC17, TTC39A, RASA2, CNTNAP2, EZR, PER3, EIF2S3, NEMP1, NPEPPS, ENSG00000256861, XPC, CDC50A, TTC17, NSA2, TTC7B, SRP72, PEF1, HAUS6, ATP6V0D1, SLC12A2, ENSG00000264324, ATE1, MAGI2, BIN3, TOP2B,
LTBR, ERLIN1, ENSG00000273217, GUCY1B1, SLCO4C1, PLK3, USP7, PTEN, GALNT4, C2CD5, SNX6, STT3B, BCAT1, CPPED1, TGFB1I1, PGD, TP63, EEF2, CYP20A1, YBX1, RANBP17, TMED3, NIT2, GNAI3, AGTRAP,
NCEH1, DCP1B, WNT2B, SLTM, SP4, ZNF791, ADSS2, IGHMBP2, AC132217.2, BTRC, KCTD10, PTPRM, BOD1L1, ENSG00000256646, CNN3, MCM6, MIER2, WDR19, ENSG00000256206, NOS1AP, VEGFA, MIPEP, P2RX5-TAX1BP3, BUB1, POLE3,
IDH3G, BAIAP2, KIAA2013, ZWILCH, ENSG00000268400, OBSL1, FBXO11, CCDC85A, ZRANB1, DCAF12, DYNC2H1, ZNF653, PTPA, RAB11FIP1, APPL2, YIPF1, CTTNBP2, ZNF493, BLTP3B, EXOC8, SPNS2, AGL, PITPNA, WDR59, CAMK4,
LIF, ECHS1, TRMT13, PLD2, CADM2, LRRK1, UBR5, SKA2, CTR9, ITPK1, MARCKSL1, EAF1, NBEA, LRGUK, RAPGEF2, STK39, MPI, TES, C8orf48, TLE5, NCS1, TRABD2A, DOCK10, OXSR1, TMEM178B,
ACTR2, ANKRD26, ANKRD17, PLPP6, RBM14-RBM4, FHOD3, MRPS23, TMX2-CTNND1, SUZ12, GLG1, SCO1, ENSG00000285238, PRPS2, TSNAX, KLHL7, ATP2C1, GSAP, USP15, YME1L1, RAB2A, PEDS1-UBE2V1, ACOX1, SLC49A4, CENPC, SYNGR2,
CC2D1A, NFS1, GPC4, EVC, CPT2, SLK, EIF3CL, FTH1, RRP7A, TTLL11, TRAPPC8, ZC3HAV1L, CTDP1, DPP4, PLXNA3, USP32, HERPUD1, FBXO7, PRKCE, CDK13, ATMIN, ZNF141, GOLGA2, DEK, IPMK,
SMC2, LIMD2, DIP2C

Targets supported by PAR-CLIP (1466):
AAGAB, ABCB6, ABHD14A, ABHD14A-ACY1, ABHD4, ABRAXAS1, ABTB1, ACADS, ACAN, ACAT2, ACHE, ACP3, ACP6, ACTA2, ACTMAP, ADAM15, ADAMTS18, ADAMTSL4, ADAP1, ADD2, ADGRE1, ADGRE5, ADGRF1, ADGRF4, ADGRG5,
ADORA2A, ADPRHL1, ADRA2C, AGAP2, AGAP3, AHCYL1, AHR, AICDA, AIG1, AKAP1, AKAP19, AKAP8L, AL157392.5, AL590132.1, ALDH1A2, ALDH1B1, ALDH3A2, ALG11, AMMECR1, AMN1, AMOTL1, ANAPC15, ANAPC5, ANAPC7, ANKEF1,
ANKRD13B, ANKRD13D, ANKS6, ANO2, ANO5, ANOS1, ANTXR1, AOC1, AOC3, AP3B1, AP3S1, APELA, APLN, APTX, AREL1, ARF5, ARG2, ARHGAP19, ARHGAP30, ARHGEF19, ARHGEF2, ARHGEF3, ARK2N, ARMC1, ARPC5L,
ARSA, ARSK, ARV1, ASAH2, ASB13, ASCC2, ASIC3, ATAD2, ATG13, ATG16L1, ATG4A, ATG5, ATOSA, ATP13A3, ATP5F1C, ATP5MC2, ATP9B, AZI2, B3GALT5, B3GNT3, B3GNT5, B4GALT3, BACH1, BAK1, BAP1,
BARHL1, BASP1, BBS7, BCAR3, BCL3, BEND7, BET1L, BKGD, BLACAT1, BLCAP, BLNK, BLOC1S3, BLOC1S6, BLZF1, BMP3, BMX, BNC2, BNIP2, BORCS7, BSCL2, BSG, BTD, BTLA, BTN2A1, BUB1B,
BYSL, C11orf58, C12orf75, C14orf119, C17orf58, C1GALT1, C1orf115, C1orf35, C1orf52, C1QL1, C1QTNF1, C2, C21orf58, C3orf38, C9orf78, CA2, CAAP1, CABLES1, CACFD1, CACNG5, CACYBP, CADM4, CALCOCO1, CALHM2, CAMK2D,
CAPG, CAPN10, CAPZA2, CARD8, CASP2, CASP8AP2, CAV2, CAVIN3, CBFB, CBX7, CBY1, CCDC107, CCDC116, CCDC14, CCDC141, CCDC149, CCDC166, CCDC174, CCDC187, CCDC43, CCDC82, CCN5, CCNB1IP1, CCNC, CCNG2,
CCR4, CCR7, CCT3, CD226, CD274, CD276, CD2BP2, CD80, CDADC1, CDC42EP3, CDC6, CDC7, CDCA3, CDCA5, CDH24, CDH6, CDK11B, CDK2AP1, CDK7, CDKN2AIP, CDR2L, CENPI, CENPQ, CENPVL3, CEP162,
CEP250, CEP290, CEP57, CEP85, CEP89, CERT1, CES2, CFAP107, CFAP20, CFL1, CFP, CHAF1A, CHAMP1, CHCHD6, CHCHD7, CHMP1B, CHMP6, CHRNA1, CHRND, CHTF18, CINP, CISD3, CKAP4, CKB, CLDN12,
CLDN15, CLDN16, CLDND1, CLEC2D, CLIC1, CLIC5, CLIP2, CLK2, CLN8, CLNK, CLNS1A, CLTB, CMC1, CMC2, CMKLR1, CMPK1, CMTM7, CNNM1, CNNM2, CNTF, CNTRL, COG8, COL11A2, COL19A1, COMMD10,
COPS5, COQ8B, CORO1A, COTL1, COX4I1, COX6B1, CRBN, CREB1, CREB3, CREB5, CREBZF, CREG1, CRELD2, CRIPTO, CRLF1, CSNK1G2, CSNK2A3, CSRP1, CST6, CTHRC1, CTNNA1, CTSC, CUEDC2, CUL7, CYB5B,
CYC1, CYREN, CYTH1, CYTH2, DAPP1, DAZAP2, DBNDD2, DCAF5, DCTN2, DCTPP1, DCUN1D3, DDB2, DDIT3, DDX23, DDX39A, DDX47, DDX60L, DECR2, DEMA1, DENND2A, DENND2D, DENND3, DERL3, DGAT2, DGUOK,
DHDDS, DHRS11, DHX16, DIPK1A, DIPK2A, DIS3L2, DIXDC1, DLG5, DMAC1, DMAC2, DMBX1, DMKN, DMRTA1, DNAH1, DNAJB11, DNAJC8, DNAJC9, DNHD1, DNPH1, DOCK9, DOK1, DONSON, DPCD, DPH6, DPM1,
DPP7, DPPA4, DRG1, DUS3L, DUSP14, DUT, DVL2, DXO, DYRK3, DZIP1L, E2F1, EAPP, EBP, ECH1, ECHDC1, ECHDC2, ECT2L, EDF1, EDNRB, EEF1AKMT2, EEF1E1, EEPD1, EFTUD2, EGLN1, EGR2,
EHD3, EIF2AK2, EIF2B2, EIF2D, EIF2S1, EIF3B, EIF3H, ELK1, ELOF1, ELP6, EME1, EMG1, EMP1, ENHO, ENOX1, ENSG00000255730, ENSG00000258674, ENSG00000258881, ENSG00000270299, ENTPD1, ENTPD4, EPB41L4B, EPHB2, EPS8L1, ERAL1,
ERAP1, ERCC2, ERLEC1, ERRFI1, ERVMER34-1, ESAM, ESF1, ESPN, ETFBKMT, ETFRF1, ETNK2, EVI2B, EVI5L, EXD2, EXOC7, FADS1, FAM111B, FAM120AOS, FAM131A, FAM133A, FAM162A, FAM167A, FAM168B, FAM222A, FAM53C,
FANCC, FAR2, FAS, FASTK, FASTKD3, FAT2, FBXL12, FBXL6, FBXO41, FBXO44, FBXW8, FCGRT, FCHSD2, FCRL1, FDFT1, FGF18, FHL3, FIBP, FIGN, FIGNL1, FIZ1, FKBP10, FKRP, FLI1, FLOT1,
FLRT3, FLVCR2, FLYWCH1, FNBP1, FOXF1, FOXRED1, FPGS, FREM3, FRMD4B, FRMD8, FSIP2, FTSJ3, FURIN, FXR1, FXYD5, FYTTD1, GAB3, GABPB2, GABRD, GALC, GALE, GALNT14, GALNT3, GALT, GAR1,
GAREM2, GARRE1, GAS2L3, GATM, GCC1, GFER, GFOD2, GGA1, GGA3, GGNBP2, GINM1, GINS4, GIPR, GJB4, GJB7, GLIPR2, GLMP, GLRX5, GMIP, GNAL, GNAZ, GNB3, GNE, GNG2, GNG7,
GNL1, GNL2, GNL3L, GNPDA2, GOLGA8B, GPAA1, GPAM, GPBP1, GPC1, GPR108, GPR137, GPR162, GPR174, GPR179, GPR27, GPR3, GPR37, GPRC5C, GPT, GPT2, GRAMD2A, GRID1, GRIK2, GRWD1, GSE1,
GSTCD, GSTK1, GSTO1, GTPBP2, GUK1, GULP1, H2AZ1, H2BC12L, H2BC15, H2BC9, H3-3B, H4C11, HACD4, HAS1, HBE1, HBS1L, HCFC1R1, HDAC2, HDAC5, HDGF, HEBP2, HELZ2, HEXA, HEXIM1, HGF,
HINFP, HINT1, HK1, HLA-B, HLA-DMA, HLA-DQA1, HLA-DRA, HLA-DRB1, HMCES, HMGCR, HMGN3, HNRNPH1, HNRNPK, HNRNPU, HOMER2, HOXA10, HOXA6, HOXA7, HOXA9, HOXC13, HOXC8, HOXD9, HPS6, HS3ST3B1, HS3ST6,
HSBP1, HSBP1L1, HSD17B1, HSF1, HSPA13, HSPA5, HSPB8, HSPD1, HTR1D, HYCC1, IAH1, ICOSLG, IDH3A, IER5L, IFFO2, IFI16, IFIH1, IFIT2, IFIT3, IFNLR1, IGLL5, IGSF21, IGSF8, IL10, IL17RB,
IL17RE, IL1RAPL1, IL21R, IL2RB, IL40, IMP3, IMPDH2, INAVA, INKA2, INO80B, INO80E, INPP5K, INTS11, INTS13, INTS7, IPO11, IPO4, IQCC, IQCE, IRF2BPL, IRF4, IRF8, IRS4, ISCA1, ISOC2,
ITGA3, ITGA4, ITGB1, JCAD, JMJD1C, JMJD6, KATNIP, KCNG1, KCNH2, KCNH6, KCNJ12, KCNJ14, KCNK15, KCNQ4, KCTD1, KCTD14, KCTD19, KDELR2, KDF1, KIAA0040, KIAA1671, KIF24, KLF13, KLHDC7B, KLHL21,
KLHL23, KLHL28, KLK2, KLRD1, KMT2E, KMT5A, KNL1, KPNA2, KRABD4, KRT75, KRTCAP2, KRTDAP, KTI12, LAMA3, LAMP3, LAMTOR2, LAPTM4B, LAT2, LBH, LCK, LDHA, LDHB, LDLRAD3, LENEP, LEPROTL1,
LIG4, LIMD1, LIMS4, LIN28A, LIN28B, LIN7A, LIN9, LINGO1, LINS1, LITAFD, LLGL2, LMAN2, LMAN2L, LMNB2, LNX2, LOC102724428, LRP3, LRRC28, LRRC40, LRRC56, LRRC70, LRRC8C, LSM2, LSM6, LTC4S,
LUC7L2, LURAP1, LUZP1, LYN, LYPLA2, MACC1, MACROH2A1, MAD2L1, MAD2L2, MAFF, MAFG, MAGEA12, MAGEA3, MAGEA6, MAP3K20, MAP3K6, MAPK11, MAPK13, MAPK3, MAPK8IP3, MAPKAPK3, MARCHF2, MARVELD1, MARVELD3, MBP,
MBTPS1, MCAM, MCCC1, MCCC2, MCM7, MCRIP1, MDFI, MDH2, MEAK7, MED21, MED24, MED26, MED31, MED6, MED9, MELK, METAP1D, MFAP3, MFGE8, MFSD12, MFSD2A, MGAT3, MGLL, MIB1, MICOS10,
MISP, MKI67, MLF2, MLX, MMAA, MMP15, MOB1B, MOB3A, MOB3C, MORF4L1, MOSMO, MPC2, MPEG1, MPHOSPH6, MR1, MREG, MRNIP, MRPL10, MRPL14, MRPL17, MRPL18, MRPL19, MRPL21, MRPL37, MRPL49,
MRPL58, MRPL9, MRRF, MSI1, MSMP, MSN, MT2A, MTA1, MTERF1, MTFR2, MTHFD1L, MTHFD2L, MTRFR, MTRNR2L8, MTRR, MUS81, MUTYH, MVB12A, MYBBP1A, MYBL2, MYBPC3, MYBPH, MYH1, MYO1F, MYT1,
MZB1, MZT2A, N4BP1, NAA11, NAA20, NAA40, NAA60, NAB2, NABP2, NACA, NAGS, NAMPT, NANOS1, NAPRT, NBPF15, NCBP2, NCSTN, NDEL1, NDOR1, NDRG1, NDST1, NDUFA12, NDUFA2, NDUFB2, NDUFB8,
NDUFV3, NECAP1, NEK1, NEK2, NELFA, NENF, NEU3, NFE2L3, NFIL3, NFKBIA, NGLY1, NGRN, NHLRC1, NID1, NIPAL1, NIT1, NKD2, NKIRAS2, NKX2-1, NKX3-1, NLE1, NLGN2, NLGN4X, NME1-NME2, NME3,
NME4, NMT1, NMU, NOC4L, NOPCHAP1, NPM3, NQO2, NR1D1, NR1H3, NR4A3, NR5A2, NREP, NRG1, NRSN2, NRTN, NSDHL, NSUN3, NTPCR, NTSR1, NUDCD1, NUDCD2, NUP42, NUP50, NUP58, OARD1,
OAS1, OAZ3, OPRL1, OR51B4, OSBPL3, OSBPL5, OSBPL7, OSGIN1, OTUD1, OTUD4, P2RY10, P2RY6, PABPN1, PAFAH1B2, PAK4, PALM2, PALS2, PAQR4, PARD6B, PARD6G, PARP11, PAXBP1, PBDC1, PCBP3, PCBP4,
PCDH10, PCDHB15, PCDHGA12, PCK2, PCMTD2, PCNA, PCNX4, PCOLCE2, PCSK5, PDCD7, PDE4A, PDE4D, PDGFB, PDP1, PDP2, PEMT, PER1, PES1, PEX6, PFDN2, PHF12, PHF23, PIDD1, PIGC, PIGK,
PIGL, PIGW, PIK3C2A, PIK3R5, PIM2, PIP4P1, PIP5K1B, PISD, PITX2, PIWIL1, PKN3, PLA1A, PLCB3, PLCXD2, PLEKHA4, PLEKHB2, PLEKHG2, PLEKHH3, PLEKHJ1, PLEKHO2, PLK1, PLPP2, PLPP3, PLSCR3, PML,
PNKD, PNO1, PNP, PNPLA2, PNPLA8, POC5, PODXL2, POLD3, POLK, POLR2A, POLR2G, POLR2H, POLR3G, PON2, POR, POU2F2, PPAN, PPFIA3, PPIA, PPL, PPM1H, PPP1CA, PPP1R15A, PPP1R15B, PPP1R1C,
PPP1R35, PPP1R3D, PPP1R3E, PPP2R5D, PPP3R1, PPP5C, PRAC1, PRAME, PRDM11, PRKAR1A, PRKCH, PRKX, PROCR, PROM2, PRPF4, PRR13, PRR14, PRRG1, PRRT4, PRSS23, PRSS3, PRSS45P, PRX, PSMA4, PSMA7,
PSMB5, PSMF1, PSPH, PTAFR, PTCD1, PTGES2, PTK7, PTPMT1, PTPN2, PTPN22, PTPN6, PTPRH, PTPRS, PTTG1, PUDP, PUM3, PWP1, PWP2, PXMP2, PXT1, PYCR1, PYCR3, QPCTL, QTRT2, RAB11A,
RAB11FIP5, RAB15, RAB18, RAB25, RAB27A, RAB36, RAB4A, RAB7A, RAB8A, RABGGTA, RABIF, RACK1, RAD1, RAD51AP1, RAD9A, RAET1L, RAG1, RALB, RAP1GAP, RAP1GAP2, RAPGEFL1, RAPH1, RASSF6, RB1, RBM20,
RBM25, RBM3, RBM44, RBM45, RBMX, RBMXL3, RCSD1, RELA, REM2, RESF1, REXO4, RGMA, RGS14, RHBDF2, RHOF, RHOH, RIC8B, RIN3, RLIG1, RMI2, RNASEK-C17orf49, RND2, RND3, RNF111, RNF138,
RNF187, RNF229, RNF25, RNF38, RNF43, RNF5, RNF6, ROBO3, RPA3, RPGRIP1L, RPIA, RPL15, RPL18, RPL22, RPL23, RPL27A, RPL28, RPL3, RPL30, RPL32, RPL37A, RPL38, RPL6, RPRD1B, RPS4Y1,
RPS8, RPS9, RRM2, RRP9, RSRC1, RSU1, RTL10, RTL8A, RTN4, RTN4R, RUNX1, RUNX3, S100A11, S1PR3, S1PR4, SACM1L, SAMD5, SART1, SASS6, SAT2, SBF1, SCAMP2, SCAND3, SCARB1, SCARF2,
SCFD1, SCGB3A2, SCRT1, SDF2, SDR42E1, SDR42E2, SEC22C, SEC31B, SELENOI, SEMA3F, SEPHS1, SEPTIN8, SERPINA11, SERPINB10, SERPINB13, SETD7, SFPQ, SGPL1, SGSH, SH2B1, SH2D3A, SH2D4B, SH3GL1, SH3GL2, SHB,
SHFL, SHISAL1, SHLD2, SIAH2, SIDT2, SIGLEC14, SIPA1, SIX2, SKA3, SLAMF6, SLAMF7, SLBP, SLC13A4, SLC16A1, SLC16A11, SLC25A1, SLC25A11, SLC25A12, SLC25A19, SLC26A11, SLC29A3, SLC2A2, SLC35F2, SLC35F6, SLC37A4,
SLC38A12, SLC39A7, SLC41A2, SLC44A4, SLC4A11, SLC52A2, SLC68A1, SLC6A9, SLC7A6OS, SLC7A7, SLC9A3, SLC9A5, SLX4, SMARCE1, SMDT1, SMIM8, SMO, SMOX, SMTN, SMUG1, SNAP23, SNAP29, SNAPC2, SNAPC5, SNIP1,
SNPH, SNRK, SNRNP48, SNRPA, SNRPB2, SNRPD1, SNX12, SNX33, SOCS2, SORBS3, SOX12, SP100, SP140, SP6, SPATA18, SPC24, SPC25, SPECC1, SPEM2, SPG7, SPIN3, SPIN4, SPINT2, SPRY1, SREBF1,
SS18L1, SSR1, ST13, ST3GAL1, ST3GAL6, ST6GALNAC4, STAG2, STAMBP, STARD5, STAT1, STK11, STK11IP, STMP1, STOML2, STRIP1, STYK1, SUB1, SUN2, SYK, SYNDIG1L, SYT3, SYTL3, SYVN1, SZRD1, TAB1,
TAB2, TACR3, TADA3, TAF11, TAF8, TAF9, TAFAZZIN, TAGAP, TAGLN, TAOK2, TAPBP, TARBP1, TARDBP, TAS1R2, TBC1D2, TBC1D20, TBC1D8, TBL2, TBP, TCF20, TCF7, TCF7L1, TECR, TEDC1, TENM4,
TESK2, TEX261, TEX264, TFB1M, TFEB, TGS1, THAP2, THAP6, THEM6, THOC3, THRA, TIAL1, TIFA, TJP2, TK1, TLE2, TLE3, TLR6, TMA16, TMBIM6, TMEM106B, TMEM123, TMEM138, TMEM161B, TMEM184A,
TMEM201, TMEM223, TMEM230, TMEM74, TMEM79, TMEM94, TMEM97, TMPRSS2, TMUB1, TNFRSF10D, TNFRSF18, TNFRSF1B, TNFSF12, TNFSF13B, TNRC6A, TOGARAM1, TOMM5, TOP1, TOP1MT, TOP3B, TOR2A, TP53I11, TP73, TPRG1, TPRKB,
TPRN, TRA2A, TRAF4, TRAIP, TRAPPC2L, TRDMT1, TRIM13, TRIM14, TRIM29, TRIM35, TRIM47, TRIM6, TRIM62, TRIM65, TRIM68, TROAP, TRUB1, TSC22D1, TSEN54, TSPAN1, TTC22, TTC39C, TTC5, TTC7A, TULP2,
TULP3, TUSC2, TUT1, TXNDC12, UBE2D1, UBE2E2, UMPS, UNC13D, UPP1, UQCC2, URGCP-MRPS24, URM1, USF1, USF2, USP18, USP2, USP39, USP42, USP6, UTP15, UTP4, UXT, VASP, VBP1, VCF1,
VCL, VDR, VGF, VGLL4, VKORC1, VPS26C, VPS33B, VPS51, VPS8, VRK3, VRTN, VSIG10, WARS1, WAS, WASF3, WDFY4, WDR37, WDR41, WDR70, WDR82, WHRN, WIZ, XAB2, XRCC3, XYLT2,
YARS2, YEATS2, YJU2, ZBTB1, ZBTB18, ZBTB25, ZBTB38, ZBTB40, ZC3H12A, ZC3H18, ZDHHC5, ZFP62, ZFP64, ZIC2, ZKSCAN5, ZNF138, ZNF185, ZNF197, ZNF213, ZNF215, ZNF217, ZNF22, ZNF225, ZNF23, ZNF248,
ZNF250, ZNF254, ZNF263, ZNF268, ZNF296, ZNF316, ZNF317, ZNF318, ZNF319, ZNF33A, ZNF367, ZNF395, ZNF398, ZNF408, ZNF425, ZNF428, ZNF429, ZNF432, ZNF44, ZNF443, ZNF449, ZNF45, ZNF451, ZNF467, ZNF470,
ZNF473, ZNF512, ZNF518A, ZNF524, ZNF530, ZNF550, ZNF551, ZNF559-ZNF177, ZNF560, ZNF561, ZNF570, ZNF577, ZNF585A, ZNF587B, ZNF614, ZNF621, ZNF655, ZNF664, ZNF672, ZNF675, ZNF678, ZNF695, ZNF706, ZNF714, ZNF717,
ZNF768, ZNF77, ZNF773, ZNF783, ZNF800, ZNF821, ZNF850, ZNF852, ZNF862, ZNF91, ZNFX1, ZNRF2, ZSCAN32, ZSWIM1, ZSWIM5, ZW10

Targets supported by PAR-CLIP, qCLASH (121):
- ADA (adenosine deaminase)
- ADM (adrenomedullin)
- ALDH9A1 (aldehyde dehydrogenase 9 family member A1)
- ANKRD33B (ankyrin repeat domain 33B)
- ANP32A (acidic nuclear phosphoprotein 32 family member A)
- ARL2 (ARF like GTPase 2)
- ARL8B (ARF like GTPase 8B)
- ATP5PB (ATP synthase peripheral stalk-membrane subunit b)
- ATP6V0E1 (ATPase H+ transporting V0 subunit e1)
- ATP8B2 (ATPase phospholipid transporting 8B2)
- ATP8B3 (ATPase phospholipid transporting 8B3)
- BBC3 (BCL2 binding component 3)
- C5orf15 (chromosome 5 open reading frame 15)
- CALM3 (calmodulin 3)
- CAPZA1 (capping actin protein of muscle Z-line subunit alpha 1)
- CBFA2T2 (CBFA2/RUNX1 partner transcriptional co-repressor 2)
- CCNE1 (cyclin E1)
- CLN6 (CLN6 transmembrane ER protein)
- COIL (coilin)
- COP1 (COP1 E3 ubiquitin ligase)
- CREBL2 (cAMP responsive element binding protein like 2)
- CYP26B1 (cytochrome P450 family 26 subfamily B member 1)
- DFFA (DNA fragmentation factor subunit alpha)
- ECE1 (endothelin converting enzyme 1)
- EFNB2 (ephrin B2)
- EGFR (epidermal growth factor receptor)
- EIF4A2 (eukaryotic translation initiation factor 4A2)
- ENSG00000254692
- EXOSC2 (exosome component 2)
- GAPDH (glyceraldehyde-3-phosphate dehydrogenase)
- GATAD1 (GATA zinc finger domain containing 1)
- GCFC2 (GC-rich sequence DNA-binding factor 2)
- GNAI2 (G protein subunit alpha i2)
- GSTP1 (glutathione S-transferase pi 1)
- H2BC12 (H2B clustered histone 12)
- HNF4A (hepatocyte nuclear factor 4 alpha)
- HNRNPA3 (heterogeneous nuclear ribonucleoprotein A3)
- HSPA9 (heat shock protein family A (Hsp70) member 9)
- JKAMP (JNK1/MAPK8 associated membrane protein)
- KAT2B (lysine acetyltransferase 2B)
- KAZN (kazrin, periplakin interacting protein)
- KDELR3 (KDEL endoplasmic reticulum protein retention receptor 3)
- KLF16 (KLF transcription factor 16)
- LAMTOR1 (late endosomal/lysosomal adaptor, MAPK and MTOR activator 1)
- LSM12 (LSM12 homolog)
- MALT1 (MALT1 paracaspase)
- MAZ (MYC associated zinc finger protein)
- MBD4 (methyl-CpG binding domain 4, DNA glycosylase)
- MDH1 (malate dehydrogenase 1)
- MED1 (mediator complex subunit 1)
- METRN (meteorin, glial cell differentiation regulator)
- MGME1 (mitochondrial genome maintenance exonuclease 1)
- MOSPD2 (motile sperm domain containing 2)
- MRFAP1 (Morf4 family associated protein 1)
- MXRA7 (matrix remodeling associated 7)
- MYO1E (myosin IE)
- NDUFA11 (NADH:ubiquinone oxidoreductase subunit A11)
- NDUFA6 (NADH:ubiquinone oxidoreductase subunit A6)
- NDUFS4 (NADH:ubiquinone oxidoreductase subunit S4)
- NFATC1 (nuclear factor of activated T cells 1)
- NSMAF (neutral sphingomyelinase activation associated factor)
- OGFOD1 (2-oxoglutarate and iron dependent oxygenase domain containing 1)
- OR5B21 (olfactory receptor family 5 subfamily B member 21)
- PCBP1 (poly(rC) binding protein 1)
- PDXK (pyridoxal kinase)
- PGGT1B (protein geranylgeranyltransferase type I subunit beta)
- PIGT (phosphatidylinositol glycan anchor biosynthesis class T)
- PITPNM1 (phosphatidylinositol transfer protein membrane associated 1)
- PLP2 (proteolipid protein 2)
- POLL (DNA polymerase lambda)
- PPP1CC (protein phosphatase 1 catalytic subunit gamma)
- PPP1R8 (protein phosphatase 1 regulatory subunit 8)
- PPP2R2D (protein phosphatase 2 regulatory subunit Bdelta)
- PSAT1 (phosphoserine aminotransferase 1)
- PSMB6 (proteasome 20S subunit beta 6)
- PSMC1 (proteasome 26S subunit, ATPase 1)
- PSMC3 (proteasome 26S subunit, ATPase 3)
- PTCH2 (patched 2)
- PTGFRN (prostaglandin F2 receptor inhibitor)
- RABAC1 (Rab acceptor 1)
- REEP5 (receptor accessory protein 5)
- RMC1 (regulator of MON1-CCZ1)
- RPF1 (ribosome production factor 1 homolog)
- RPL13A (ribosomal protein L13a)
- RPL41 (ribosomal protein L41)
- RRM2B (ribonucleotide reductase regulatory TP53 inducible subunit M2B)
- RSKR (ribosomal protein S6 kinase related)
- SLC25A33 (solute carrier family 25 member 33)
- SLC43A1 (solute carrier family 43 member 1)
- SLC71A2 (solute carrier family 71 member 2)
- SLMAP (sarcolemma associated protein)
- SNTB1 (syntrophin beta 1)
- SPCS2 (signal peptidase complex subunit 2)
- SPRED1 (sprouty related EVH1 domain containing 1)
- SRP14 (signal recognition particle 14)
- SSR3 (signal sequence receptor subunit 3)
- SSU72 (SSU72 homolog, RNA polymerase II CTD phosphatase)
- ST7 (suppression of tumorigenicity 7)
- SYF2 (SYF2 pre-mRNA splicing factor)
- TALDO1 (transaldolase 1)
- TBKBP1 (TBK1 binding protein 1)
- TFPI2 (tissue factor pathway inhibitor 2)
- TMEM38B (transmembrane protein 38B)
- TNK1 (tyrosine kinase non receptor 1)
- TOMM22 (translocase of outer mitochondrial membrane 22)
- TOR1AIP1 (torsin 1A interacting protein 1)
- TRAP1 (TNF receptor associated protein 1)
- TSEN34 (tRNA splicing endonuclease subunit 34)
- TSLIG3B (tRNA splicing ligase complex subunit 3B)
- TTF2 (transcription termination factor 2)
- TWF1 (twinfilin actin binding protein 1)
- UBE2D4 (ubiquitin conjugating enzyme E2 D4)
- UBE2S (ubiquitin conjugating enzyme E2 S)
- UQCR11 (ubiquinol-cytochrome c reductase, complex III subunit XI)
- UTP25 (UTP25 small subunit processome component)
- WBP1L (WW domain binding protein 1 like)
- XRCC2 (X-ray repair cross complementing 2)
- YTHDF2 (YTH N6-methyladenosine RNA binding protein F2)
- ZFP36L1 (ZFP36 like 1 zinc finger CCCH-type)
- ZNF211 (zinc finger protein 211)
- ZNF548 (zinc finger protein 548)

Targets supported by qCLASH (238):
ABHD10, ABHD16A, ACTR6, ADAMTS16, ADAMTS3, ADAP2, AFG1L, AIRIM, AK4, ALDH7A1, AOX1, AP5Z1, AQP1, ARMC7, ATP5F1E, BDNF, BIRC5, BRCC3, BRK1, BTG1, C2orf72, CA12, CACNG8, CAPNS1, CCDC90B,
CCDC9B, CHCHD3, CHMP3, CHORDC1, CISD1, CKAP2, CKS1B, CKS2, COL4A5, COMMD2, CRYBG2, CYP2S1, DECR1, DNAH8, DNAJC10, DSG3, DYNLT1, EEF1G, EIF1, EIF3I, EMC7, ENSG00000255663, ENSG00000258790, ENSG00000285839, ENSG00000289517,
ENSG00000290263, ENTR1, EPDR1, F3, FGF2, FIP1L1, FKBP15, FKBP1A, FN3KRP, FRK, GAS6, GATB, GLUD1, GOLGA6L9, GPR176, GSG1, H2AC13, H2BC7, H3C8, H4C16, H4C3, H4C9, HACE1, HARS2, HAUS3,
HAUS8, HHIP, HMGB2, HNF1B, HSPA1B, IGFN1, IL7R, ISY1-RAB43, KIAA1586, KIF12, KIF2C, KMO, KRT19, KRT81, LGALS1, LGALS4, LMAN1, LRCH1, LRP12, LSM3, LSM4, LYZ, LZTR1, MACO1, MAIP1,
MAP2K3, MAT2B, MED10, MGAM2, MGAT4B, MPV17, MPV17L2, MRPL3, MRPS15, MYLIP, MZT1, NABP1, NDFIP1, NDUFA10, NDUFA5, NDUFB10, NEMF, NHSL2, NUP85, OGFRL1, OR10G2, PAIP1, PAX8, PCBD1, PEX10,
PLRG1, PNMA1, POLR2J2-UPK3BL1, POLR2L, POLR3C, POU5F2, POU6F2, PPIL1, PPP1R14B, PPP4R2, PPT1, PRKAG2, PRPS1L1, PRTFDC1, PSMA3, PSMD4, PSMD5, PSPC1, PTPN9, PXDC1, PYCR2, QRFPR, RAB34, RAB6A, RAD51C,
RBBP7, RBBP9, RBM15, RBMS3, RCN1, RCOR3, RETSAT, RFC3, RGPD5, RGPD6, RHEB, RIMBP3, RIN1, RIOK2, RNF7, RPA2, RPL12, RPL13, RPL18A, RPL19, RPL23A, RPL36A, RPL5, RPS16, RPS18,
RPS2, RPS25, RPS28, RPS3, RPS3A, RSPO3, SCIN, SDC2, SEC11A, SEC22B, SELENOS, SET, SH3BGRL3, SH3GLB1, SLC1A5, SLC2A4RG, SLC44A3, SLC6A20, SLCO3A1, SMC5, SMURF1, SMYD5, SNRNP40, SORD, SP140L,
STK26, STRN3, STX18, SUCLA2, SUMO2, SUPV3L1, SYNC, TADA2B, TBC1D9B, TIPRL, TM2D2, TMED2, TMEM222, TMEM256-PLSCR3, TMSB4X, TPI1, TRIAP1, TRIM38, TRMT112, TRMT61B, TRNAU1AP, TTC21B, TUBA1B, TUBA4B, TUT7,
UCHL1, UFD1, ULBP2, WNT7B, YRDC, ZCCHC10, ZCCHC4, ZDHHC24, ZNF302, ZNF513, ZNF597, ZNF749, ZXDA
